Fetal Blood
Homo sapiens, miEAA, miRWalk Organs mature

microRNAs (24):
- hsa-let-7e-5p
- hsa-miR-184
- hsa-miR-129-5p
- hsa-miR-214-3p
- hsa-let-7i-5p
- hsa-let-7a-5p
- hsa-miR-20a-5p
- hsa-let-7i-3p
- hsa-let-7d-5p
- hsa-miR-520h
- hsa-miR-223-3p
- hsa-let-7g-3p
- hsa-let-7c-5p
- hsa-miR-31-5p
- hsa-miR-31-3p
- hsa-miR-148a-3p
- hsa-miR-135b-5p
- hsa-let-7e-3p
- hsa-let-7c-3p
- hsa-miR-155-5p
- hsa-let-7g-5p
- hsa-let-7d-3p
- hsa-miR-19b-3p
- hsa-miR-92a-3p
